# positive regulation of protein sumoylation

Organism: Macaca mulatta
Source: Gene Ontology annotations
Aspect: biological process
Evidence codes: IEA electronic annotation

Any process that activates or increases the frequency, rate or extent of the addition of SUMO groups to a protein.

Genes annotated directly: involved in, IEA (9):
- UBA2 (ubiquitin like modifier activating enzyme 2)
- PIAS1 (protein inhibitor of activated STAT 1)
- MUL1 (mitochondrial E3 ubiquitin protein ligase 1)
- GNL3 (G protein nucleolar 3)
- RWDD3 (RWD domain containing 3)
- PIAS4 (protein inhibitor of activated STAT 4)
- TLCD4 (TLC domain containing 4)
- ARNT (aryl hydrocarbon receptor nuclear translocator)
- SAE1 (SUMO1 activating enzyme subunit 1)

Identifier: GO:0033235
Synonyms: positive regulation of sumoylation
Parent terms: is a regulation of protein sumoylation; is a positive regulation of protein modification by small protein conjugation or removal
Regulates: positively regulates protein sumoylation
